extrinsic component of plasma membrane
Mus musculus, miEAA, miRPathDB GO Cellular component mature

microRNAs (2):
mmu-miR-544-3p, mmu-miR-1904
